Disease: Tendon Injuries
Species: Rattus norvegicus
Database: Rat Genome Database disease ontology annotations
Description: Injuries to the fibrous cords of connective tissue which attach muscles to bones or other structures.
Identifier: DOID:9008331
Synonyms: Tendon Injury
Parent terms: is a Wounds and Injuries
Child terms with annotated genes: Rotator Cuff Injuries (2); tendinitis (7)
Evidence codes: IDA direct assay; IEP expression pattern; IMP mutant phenotype; ISO sequence orthology

Genes annotated directly (11):
- Acan (aggrecan): IEP PMID:19955224
- Col1a1 (collagen type I alpha 1 chain): treatment, IDA PMID:20479531
- Egr1 (early growth response 1): treatment, IDA PMID:23519232
- Egr2 (early growth response 2): treatment, IDA PMID:23519232
- Fos (Fos proto-oncogene, AP-1 transcription factor subunit): treatment, IDA PMID:23519232
- Fosb (FosB proto-oncogene, AP-1 transcription factor subunit): treatment, IDA PMID:23519232
- Gdf5 (growth differentiation factor 5): treatment, ISO PMID:16419971; ISO PMID:17507245
- Lrrc32 (leucine rich repeat containing 32): treatment, IMP PMID:35934780
- Mmp3 (matrix metallopeptidase 3): IEP PMID:23042903
- Postn (periostin): IEP PMID:23149902
- Rgs1 (regulator of G-protein signaling 1): treatment, IDA PMID:23519232

Further genes annotated to more specific terms (8):
Ccn2, Fmod, Hnf1b, Lrp5, Mfn2, Mmp1, Ngf, Trem1
